Organism: Homo sapiens
Source: Human Phenotype Ontology gene annotations

Genes with this phenotype in their diseases (2):
- EBF3 (EBF transcription factor 3): Distal deletion 10q syndrome (ORPHA:96148, very rare)
- SOX10 (SRY-box transcription factor 10): Waardenburg syndrome type 2E (OMIM:611584)

Further genes annotated to more specific terms (35):
ZSCAN10, RRAS, SEMA3E, ATP6V1B1, HRAS, SIX5, RRAS2, KRAS, SPRED2, RAF1, EYA1, SOS1, FOXI1, ESRP1, BRAF, SIX1, RASA2, DOT1L, CBL, PTPN11, KMT2D, SLC26A4, RIT1, FGFR2, SOS2,
PI4KB, KDM6A, FOXP2, MRAS, KCNJ10, LZTR1, CHD7, GREB1L, MAP3K7, NRAS

Phenotype: Abnormal morphology of the vestibule of the inner ear
A morphological abnormality of the vestibule, the central part of the osseous labyrinth that is situated medial to the tympanic cavity, behind the cochlea, and in front of the semicircular canals.
Identifier: HP:0011376
Synonyms: Morphological abnormality of the vestibule of the inner ear; Vestibular abnormality
Parent terms: is a Abnormal inner ear morphology
Child terms with annotated genes: Dilated vestibule of the inner ear (2); Abnormal semicircular canal morphology (29); Enlarged vestibular aqueduct (10)
